Relations of Homo sapiens TMEFF2 in MSigDB transcription factor motif sets, through Pathway Commons

TMEFF2 has its expression controlled by RORA; TCF3.